Organism: Caenorhabditis elegans
Source: WormEnrichr library GO Biological Process GeneRIF
Set type: genes linked to the term through PubMed papers that mention both

Genes (26):
abl-1, alp-1, atn-1, cas-1, dlg-1, erm-1, exc-6, fhod-1, let-502, mrck-1, pak-1, par-2, par-6, pfn-1, pph-6, rab-5, sem-5, sma-1, sma-5, syg-1, tmd-2, unc-115, unc-15, unc-60, unc-82,
unc-98

Set: actin filament organization (GO:0007015)
